Organism: Danio rerio
Source: Gene Ontology annotations
Aspect: biological process
Evidence codes: IBA biological aspect of ancestor; IGI genetic interaction; IMP mutant phenotype

Genes annotated directly (12):
- ptprz1a (protein tyrosine phosphatase receptor type Z1a): involved in, IBA
- hdac1 (histone deacetylase 1): acts upstream of or within, IMP PMID:16324829
- slc16a2 (solute carrier family 16 member 2): acts upstream of or within, IMP PMID:27664134
- pes1 (pescadillo ribosomal biogenesis factor 1): acts upstream of or within, IMP PMID:22384214
- sox9a (SRY-box transcription factor 9a): acts upstream of or within, IMP PMID:20023158 | involved in, IBA
- fgf19 (fibroblast growth factor 19): acts upstream of or within, IMP PMID:16256099
- fgf16 (fibroblast growth factor 16): acts upstream of or within, IMP PMID:25357195
- ihhb (Indian hedgehog signaling molecule b): acts upstream of or within, IMP PMID:23345245
- fgf8a (fibroblast growth factor 8a): acts upstream of or within, IGI with ZFIN:ZDB-MRPHLNO-041109-4, ZFIN:ZDB-MRPHLNO-050714-1 PMID:16256099
- shhb (sonic hedgehog signaling molecule b): involved in, IBA
- shha (sonic hedgehog signaling molecule a): acts upstream of or within, IMP PMID:23345245 | involved in, IBA
- fgf3 (fibroblast growth factor 3): acts upstream of or within, IGI with ZFIN:ZDB-MRPHLNO-041109-4, ZFIN:ZDB-MRPHLNO-050714-1 PMID:16256099

Further genes annotated to more specific terms (20):
- sulf2a (sulfatase 2a)
- cdc73 (cell division cycle 73, Paf1/RNA polymerase II complex component, homolog (S. cerevisiae))
- hmgcs1 (3-hydroxy-3-methylglutaryl-CoA synthase 1 (soluble))
- nkx2.2a (NK2 homeobox 2a)
- znf16l (zinc finger protein 16 like)
- myrf (myelin regulatory factor)
- abcd1 (ATP binding cassette subfamily D member 1)
- tmem163a (transmembrane protein 163a)
- foxa2 (forkhead box A2)
- adgrg1 (adhesion G protein-coupled receptor G1)
- ypel3 (yippee-like 3)
- il7r (interleukin 7 receptor)
- tmem163b (transmembrane protein 163b)
- plp1b (proteolipid protein 1b)
- smo (smoothened, frizzled class receptor)
- olig1
- pard3ab (par-3 family cell polarity regulator alpha, b)
- leo1 (LEO1 component of Paf1/RNA polymerase II complex)
- tenm4 (teneurin transmembrane protein 4)
- chd7 (chromodomain helicase DNA binding protein 7)

GO term: oligodendrocyte differentiation
The process in which a relatively unspecialized cell acquires the specialized features of an oligodendrocyte. An oligodendrocyte is a type of glial cell involved in myelinating the axons of neurons in the central nervous system.
Identifier: GO:0048709
Parent terms: is a glial cell differentiation; part of central nervous system development
Child terms with annotated genes: oligodendrocyte development (16); spinal cord oligodendrocyte cell differentiation (5); oligodendrocyte cell fate commitment (2)
